kidney (part 2 of 3)
Sus scrofa, TISSUES (Jensen lab), experiments channel; confidence from 1 to 5

1: One of a pair of vertebrate organs situated in the body cavity near the spinal column that excrete waste products of metabolism, in humans are bean-shaped organs about 4 1/2 inches (11 1/2 centimeters) long lying behind the peritoneum in a mass of fatty tissue, and consist chiefly of nephrons by which urine is secreted, collected, and discharged into a main cavity whence it is conveyed by the ureter to the bladder. 2: Any of various excretory organs of invertebrate animals.

Identifier: BTO:0000671
Parent terms: is a excretory gland; is a viscus; part of urinary tract; part of urinary system
Child terms with annotated genes: renal cortex (8882); renal medulla (8737)
Aspect: BrendaTissueOBO
Further genes annotated only to more specific terms: 2436

Genes annotated directly: confidence 1, Aarhus, continued:
RAB24, HOXD1, FHOD3, SOWAHA, CLDN5, LUM, ELMOD3, MBNL2, CFAP410, BRIX1, ARMCX3, RNF141, RBM8A, CNKSR3, SMIM19, PALLD, VPS13B, RBM5, HS2ST1, EML4, GSTM3, HINT3, KDM6A, VKORC1L1, SIKE1,
RFC5, DCDC2, SESTD1, R3HCC1L, ALG2, NUDT12, LOC110255209, LOC102168060, RPUSD3, TMTC4, CCDC51, MED12, PRKCE, I3LLG5_PIG, STS-2, EHD4, VPS4B, SNAI2, NOP9, AP1AR, GARRE1, SEPTIN10, WWC2, NINL, CHRNA3,
CEBPZ, CTDP1, DAPK1, SLC25A38, C12orf49, C12orf10, CCNYL1, STK3, ZNF524, F1RW79_PIG, RAB3C, CHRAC1, SLC27A3, ZC3HC1, MYH7, SPPL3, ERGIC2, FOLH1B, PGLYRP2, TYRO3, GAR1, MMS19, PAQR5, ADSS2, SLU7,
REN, TAB2, TADA2B, HERC1, SDR9C7, DIPK1A, CD53, PLCL1, NUP133, SEMA4G, RNF44, PLAA, GOLGA5, ZBTB33, CGRRF1, AP5Z1, LOC100511937, MACROD1, PDGFB, KDM5B, TRIM39, ZMYM5, PPP1R21, WDR35, PRPF3,
TP53RK, PTGER3, CYP4F52, RIOK2, NT5DC2, VSIG10, CFLAR, TSLIG3C, PAN3, SKIL, FPGS, SLC25A46, ZRANB1, TOMM6, RAP1B, LOC100519098, OSBPL5, SLC52A2, PTPN3, SFXN4, CLEC2D, SS18, SESN1, NDUFAF2, VRK2,
AGRN, EVI5, EXOC5, CPPED1, PAK6, ARL6, NPEPL1, SLC26A7, PKIA, SHROOM2, ZC3H8, B4GAT1, KLF13, LOC100523624, GPKOW, HOPX, FDXR, SDE2, DHDDS, TWNK, STRIP1, TRPT1, MRPS31, MMP7, APBB1,
RYBP, MB21D2, POLR3F, CAP1, MAP4K3, ALDH1A2, DYRK3, PDPN, FN1, CCDC149, ULK2, SPATS2L, TCTN1, RHOBTB3, LRRC8B, TTI2, KLHDC3, CTTNBP2, SEC61A2, DDX39A, PLEKHJ1, CXXC1, PRPSAP2, STAG1, BMP2K,
MZT1, PABIR2, LRP12, NMRK1, CCSER2, TTC1, PAK2, DNAAF10, DCAKD, GTF2H2C, CUL9, E2F5, CCL28, GNL3, DMXL1, ARMCX2, EHF, TSHZ1, SNRK, OGN, ATG12, GBA1, STIM1, GAREM1, WDR43,
NAT9, DNAJC17, DBT, MAPDA, PPARA, ZBTB7B, PITRM1, ESS2, PPTC7, ERICH2, ADAM15, PLEKHD1, HDAC3, RCAN1, ZYX, RMDN3, RRP12, TAOK3, SLC16A1, ALG10, RBFA, C1D, FAM120B, PIM3, POLR1A,
RPL15, ZCRB1, SIRAL1, MAP3K15, SUPT16H, IL1R1, TEX9, DESI2, EXT2, SOCS6, METTL25B, ARHGAP18, MTDH, LMO2, RARRES1, CD300LB, ARID4A, SCAF11, AMBRA1, ABCB10, EXOSC10, GART, THOC3, CWC27, UBR7,
RNF13, VARS2, FKBP9, PIKFYVE, CTCF, NSRP1, PTPRO, EGLN3, AACS, TRIM27, MAP2K4, APPBP2, AFP, ACTR8, EZH1, CDCA4, SEC24B, JADE2, RABEP1, DNAJC22, PHF13, ZC3H13, ZNF697, AGPAT4, MRPL9,
KIT, TM2D3, AIFM2, IRF2BP1, SFRP2, EMX1, BUB3, FAM76A, LRRC75A, GIT1, LOC100739719, PROSER1, GRAMD1A, MTM1, RBM7, LRRCC1, PPM1L, ZBTB11, MGAT5, MTREX, CASTOR1, TTLL1, FNBP4, LOC102159861, HOXD4,
DYRK1A, PRMT3, BCL9L, FCGR2B, GNA12, SS18L2, I3LCL5_PIG, SLC16A5, ASNSD1, ESAM, PPP2R1B, HMGN4, ZNF384, TCEAL1, ZNF181, SNTA1, SNX19, SNAPC3, SLC25A16, FOXK1, LPCAT4, ELMOD2, TTC29, NT5C3A, RXYLT1,
ARID5B, TMEM186, PITPNB, DESI1, ZNF462, HGFAC, DCUN1D4, ZNF770, COQ2, VCF1, DDX42, ZNF148, METTL5, NOB1, KLHDC9, TSPO2, ORC5, KGD4, UBR3, PRUNE1, BMP6, SPIRE1, PGM2, ZNF76, PCNX4,
XIAP, PPP3CB, CXCL9, RHBDL1, P2RY1, SNX13, COL18A1, WDR18, MDC1, UGP2, SRPK2, TIMM22, TOMM40L, RPTOR, CCNK, NECTIN3, KCNJ5, HLF, TRRAP, CAV2, IBA57, PLD2, DOCK1, ABCB7, EXOSC9,
ABHD15, MORC2, C1QA, KCTD5, STX12, NAA25, UBE3C, SMAD3, MYO5C, DIPK1B, LYSET, USP6NL, UBE4B, SNRNP48, VEPH1, STAT2, WHR1, CD68, GPR143, DDX49, TRAK2, E2F4, MPP7, PRKCI, MYO19,
PPIL1, BIRC6, KIFBP, PYCR2, NSMCE4A, TENT5B, CCDC120, EIF2AK3, TMEM144, XPO5, RAVER2, DRAM1, MRNIP, VGLL4, SMARCD1, WDR31, CCDC90B, BCL2L13, TRIM44, FGF2, ACER3, MPPED2, KIF13B, GALNT10, PLSCR4,
SKA2, UAP1, PNKP, ZBTB7A, CD200, VPS26C, TRIM3, MIDN, CASTOR2, HHIPL1, SH3KBP1, C5orf30, SYNGR1, PELI3, UBQLN4, DPY19L1, PEDS1, FKBP14, ANKRD29, NGDN, REEP6, PPAN, SLC16A6, LOC100620532, AGK,
MTOR, PCCA, BBX, TYW3, SEC23B, A0A5G2RNA6_PIG, UNC5CL, WDR77, IFRD2, EIF2B3, DMXL2, TPRA1, IL17RC, PPFIA1, SEPTIN4, C9orf64, MFSD11, PCM1, LOC100510975, MYO1E, PCF11, MAP3K5, CDH11, P2RX4, LRIG1,
MED19, MTF1, RTKN, GSTA4, METTL14, SHOC2, BORCS6, CLIC2, FAM171A1, DHX32, EP400, RASSF8, OSTF1, GALNT1, ANXA6, PRAP1, DPH6, CLPB, OCRL, HUNK, PITPNM2, MTUS1, AGA, RAB4A, SBF2,
MSI2, KCTD10, PYM1, ZC3H3, R3HDM4, SLTM, YAP1, BBS2, RNF40, FN3KRP, LIMS2, ERCC8, NAB1, RIC3, UGDH, RAB11FIP5, PDCD7, EDEM2, PIP5K1A, CASK, FASTKD4, TMEM68, KIAA1143, CD248, RASSF7,
ZNF281, PDIK1L, QPCT, ACP6, SLC2A8, SBNO2, UGT2B31, RNF214, MYO10, CNN2, USP4, PIK3C2B, BAIAP2, SNAP29, NUP85, B3GNT5, PCNX3, PCSK1N, MYL2, R3HDML, USP16, NOCT, MED14, BCOR, POMT2,
FBRSL1, GLS, TP53I13, NARS2, RBMS1, UXS1, BRD3, MOB4, RAB28, FBXO28, PLEKHA7, GPALPP1, DAPK2, CAV1, CTR9, YARS1, TRMO, GATAD2A, HDHD2, PPCDC, TMEM117, BNIP1, TRIM32, LSG1, NME6,
CHCHD1, TTC19, ZDHHC5, FZD5, CNOT8, UBA5, CRY1, WIPI2, ANKRD54, ARHGAP24, GCKR, CHUK, ISG20L2, KLHL3, MIX23, TRNT1, GEMIN6, C16orf72, ABHD13, CCDC71, PARP4, IMP4, WFDC2, PAAF1, PPP1R13B,
ZNF263, CAMTA2, KCTD20, WDR3, DDX27, DLG1, UIMC1, ZNF598, POC1B, LIN7C, MTG1, NPM3, FBXW5, TBC1D10A, FMNL2, KCTD7, MMP2, SLC15A4, GCC1, INPP5B, ACOT9, MAVS, SCFD1, YWHAG, NUDT18,
TNFRSF17, PARP3, STAP1, GALNT2, GATAD1, WDR41, EMC1, APPL2, YIF1B, TMEM63A, NUFIP2, PCGF6, XPO4, CUX2, CREB3L2, ACAD9, PDRG1, TECPR2, TIAL1, SLC25A21, ZFYVE21, FIG4, LATS1, B3GLCT, VCPIP1,
SMAD6, NTN4, LRRC34, TM4SF18, ATP13A1, TRAPPC12, CFAP36, RBM15B, EMG1, CD99L2, DNAJC12, CYP4F8, ENPP1, RBBP8, POMT1, LMCD1, SACK1G, SLC13A5, PXYLP1, CDC45, ATP6V1C2, RWDD3, QRSL1, MTHFD1L, SLX9,
PHACTR2, UBTF, MYO7A, USE1, TERF2, EMILIN1, PLEKHA2, ORAI3, STAU2, GNB5, VPS33A, C12orf65, ACER2, LOC100154179, SLC27A6, LIN37, ITIH1, HSDL1, PPP4R3B, DDX10, PPP1R18, DIS3L2, DUSP1, MAP2K2, CCDC59,
GTF2A1, RABGGTA, NMNAT1, SNTB1, C6orf136, LRRC51, PEX1, AIMP2, RBM6, RAMAC, KLHL2, TSPAN6, QKI, HCST, TLCD3A, PPP4R1, DNAJB4, DDX46, TMEM120B, RYR2, FRMD6, G0S2, ASXL1, RNF2, HLTF,
HRG, UHMK1, PCIF1, PLCD1, CORO1C, RANBP10, MLST8, DYNLT3, ENTPD5, RGN, ZNF106, ZHX2, HOXB3, SLC67A2, UNG, ZFP69B, MED7, GOPC, TBCD, BIVM, BPNT2, EXOC6, FBXO31, KANSL1, PARD3,
GET1, RAB11FIP2, KLHL7, BCL7B, ZNF143, PHKG2, INTS14, RNF6, TXNL4A, QSOX1, RNASEH1, RRP15, STRIP2, DDX24, COPG2, ARMC8, MIF4GD, SH3GL2, TCEANC, DHX30, USP33, TNK2, PYGL, TAPT1, TRABD,
RNF181, ARNT2, IDH3A, NDUFAF5, PARS2, ALG14, SMAD5, LEO1, LOC100156657, TUBGCP6, AGFG2, COMMD10, BAZ2A, DYRK1B, DFFA, SEC23IP, TMA16, WT1, NFIB, FRG1, FAM114A2, MDP1, LTN1, SMARCAL1, RBPJ,
PEX13, CYGB, MKRN1, PIP4P1, CA13, EPB41L2, MRPS27, TOM1L1, ARHGEF16, ZNF672, USP19, GPT, N4BP1, CABLES1, E2F3, RPP40, U2AF1L4, PNN, KDM2A, POFUT1, SENP2, BET1, RPP38, PGP, IPO11,
NUGGC, GPAM, TUBG2, EXOC1, ADCK2, TMEM140, RELCH, ADNP, RPRD1A, SPTBN1, GUSB, CCPG1, UBE3B, PIGT, SH3RF1, TTC5, SMIM13, ESYT1, DVL2, FRMD4B, SLC29A1, RAB2B, IPO7, C1orf74, GCN1,
TUBGCP3, TMEM126A, COLGALT1, TFAP2B, APC, PLIN5, GSPT2, SIRT1, TSPAN18, PANK1, SLC25A40, RSBN1, CHMP2B, MOSPD2, FXR2, COG5, TNNC1, FKBP7, SLC45A3, CIB2, RPS6KB2, PIK3C2A, MID1IP1, ZNF205, USF1,
MTFR1L, CCDC71L, GCC2, CCDC125, CBR3, RUFY2, SULF2, SP2, NRBF2, RIPK4, ABTB3, TAX1BP3, TSNAX, ZNRD2, SNX29, SCNN1G, TENT2, STRADA, TNNC2, PHLDA2, DPP8, UBA7, PPP2R5D, SACK1F, TMEM14A,
HDHD5, C2CD3, PIH1D1, OSR2, DPAGT1, MANEA, TMCO6, SAP130, NFIX, CNNM3, PTPN21, WDR33, RBSN, POLDIP3, TCAF1, INPP5A, PRKAG1, PRRC1, ICOSLG, GDF9, FTSJ3, NELL2, QTGAL, F1RQ46_PIG, ATRX,
IGSF1, UBR5, POLR1B, PBX1, NUBP1, TIA1, SHTN1, CDK19, ANKIB1, ETNPPL, ZNF839, LAMB2, SOWAHD, SERPINC1, PHETA1, MRPL47, FAM124A, JADE3, CABLES2, DHX36, PARG, OMA1, GFM2, DDX28, FYCO1,
ZNF385B, SNAPC5, CRY2, MORN4, SNTB2, MINDY1, SERTAD3, ARHGDIB, PLEKHM2, QSER1, F1SF34_PIG, SRSF7, CSTF3, RRP36, PFKM, MPI, MTMR7, NOTCH3, GPR39, GPC1, RANGRF, GEMIN2, AASDHPPT, CRISPLD2, SLC25A36,
ADIPOR2, LAMA2-2, SLC66A1, BCLAF3, ITPA, RPS6KA4, CDH6, ZDHHC1, NUS1, PRKAA2, RPA1, KLC1, MMP14, NADK2, TRAK1, PATZ1, ASCC3, LIFR, ARHGAP5, SLC25A43, PAICS, DOCK8, ANXA13, CDS1, STAG2,
RNMT, AEN, NOPCHAP1, BTBD1, ARHGAP21, DTD2, KPNA3, ATP11B, UVRAG, MCOLN1, SYVN1, ABHD1, MSANTD4, SFRP1, KDM8, CFAP74, KAT2B, SLC12A7, EDRF1, FCHSD2, TMEM109, USP38, IPO5, TMEM139, OVOL1,
TMX1, DPH1, RNF26, SCRN1, CCNC, RALA, NFATC3, ANKRD17, CHPF2, CRBN, KLF10, MEF2D, GJB7, SLC19A2, RAB11FIP4, INTS10, PDLIM3, RNF19A, UPF3B, OTULINL, STXBP6, HERC2, FAM149B1, DOLK, BIN3,
VASH1, HSPH1, FAN1, UBXN8, CHORDC1, ZNF174, DCUN1D3, PFDN4, NKG7, RPRD1B, IDE, CCL19, ERC1, CSNK2A1, SLC30A2, CHD8, PGC, PPFIBP1, PRPF4, NMD3, ITGA3, RBM26, PIK3R4, PREB, CCDC93,
HEBP1, RFC3, TP53INP1, TMEM243, SLC10A2, MLEC, KTI12, LDLRAD4, RAP1GDS1, NACC1, C16orf91, LOC110255204, BCL7C, BRD8, TTC17, CFAP97, CDC27, TIGAR, DZANK1, ABCA5, C2H11orf24, ACVR1, A0A5G2QE41_PIG, PEX7, ETV3,
COQ6, ST6GALNAC2, SCO1, MTRR, SNX27, TMEM41B, SEPSECS, NTAQ1, FAM151B, ARSK, ZCCHC9, SIK3, CWF19L2, SPON1, NHSL1, ARHGAP29, EVI5L, AKAP8L, LGALS1, KLHL12, VIPAS39, OTUD7B, MED18, SLC41A1, DCTD,
TNPO2, CENPW, DNAJC14, MGME1, TEPSIN, CSNK1G2, SLC17A5, CCDC102A, PLXNB1, PBX3, GTF2H1, NCOA6, FNTB, CCL2, SIN3B, DLGAP4, TBC1D9, CCDC34, DENND11, UBXN2A, RAP2C, PPHLN1, HOXD3, ZNF22, ITGA8,
NBL1, S100A2, DOK6, UBE2Z, ANGPTL2, SGPL1, PSMD10, RAB3GAP2, THRA, MIB1, CRTC2, LOC100525318, PREPL, SPAST, SH3BP2, ZSWIM8, UBD, NSD2, PRKAA1, NIP7, SPTLC1, ERLIN2, VMO1, RCOR3, ZMAT5,
ZBTB38, DRC4, PSRC1, THUMPD1, C1orf53, SMLR1, SLC25A12, KAT6A, LOC100156231, STK38, CFAP69, LOC100520329, HIF1A, GIMAP4, WDR6, XPO7, API5, SSPN, ZNF622, SMG7, UBP1, FCER1G, ATR, UBE3A, SEL1L,
ANKS6, SESN2, DNER, UBE2O, C4orf33, C4BPA, SCMH1, IRAK4, MDM2, DSP, STAMBP, NR1H2, ASCC2, CARD10, FGFR1, LIN52, RBM25, LOC110259374, PMS1, EXOSC2, SYDE2, C12H17orf75, F1RJS7_PIG, GRIK5, DNAJA4,
CEBPG, DYNC1LI1, KRT18, RRS1, OLFML1, CC2D1B, ATG7, SMAD4, DDIT4L, COLQ, ZNF316, TMED5, TMCC3, PPA1, CPEB4, A0A286ZLJ2_PIG, NISCH, TGFBR3, LENG1, CCDC160, VPS18, AZI2, UTP6, COX16, MCF2L,
MAN2A1, USP47, LOC100525027, TRIP11, MIOS, PRKN, DNAJC21, VPS53, ARL6IP6, SPSB2, TGFB1, FAM102A, THAP12, SLC25A33, ATRN, TMEM231, SPSB3, MPND, WDR26, FAM162B, MTRF1, EXOC7, ZDHHC16, CSTF1, NIPBL,
SCNM1, GIPC1, COMMD2, KLHL24, CFAP20, AKAP13, TMEM70, NSUN6, FGGY, DHRS13, PUS1, PDGFA, HOMER1, SPAG9, MIEF1, BAIAP2L1, DCAF13, FOXO1, ZNF618, SCAMP4, CCM2, P4HA2, VPS13C, SMUG1, PINX1,
METTL21A, BFAR, DZIP1, BRPF3, ZNF451, WAPL, LOC100518109, REPS1, ZDHHC13, AATF, GLIPR1, TMEM165, ESRRG, SSBP2, BSCL2, AGAP3, PAFAH1B2, UBAC2, DNPH1, IDNK, XRN2, CPQ, IFT43, PWWP3A, INTS9,
METTL3, CDKL2, MTERF3, DEFB128, AAK1, TRMT10A, ABCD1, SEPTIN11, MAPRE3, DTNBP1, ZBTB41, PACC1, FBXO22, AUTS2, MON2, LHFPL2, CAMSAP3, TNS2, MRI1, PXMP4, CACFD1, ACTR1B, MARCHF3, DCUN1D5, THAP2,
AKAP12, MYO1B, BZW2, C8orf34, RETREG3, DNAJC13, TSPAN17, SMG5, INTS12, SYMPK, LOC100157391, FEZ2, UBE2F, DRC10, SLC38A6, EIF4E, CLYBL, FAM3A, XPA, TMEM161B, MAPK9, DCAF12, SPATA13, RNF125, CELF1,
CCND2, SLC9A1, PIAS3, SAC3D1, CNOT6L, CDCP1, MYADM, ELP1, MRPL49, ANKRD13C, GPM6B, DCAF1, GNPAT, RNF208, ZNF354B, TMX3, MARCHF8, NFRKB, TRIM66, TMEM62, MCM3AP, PCYOX1L, XRCC1, PGAP6, SLC12A6,
FAM53B, CPXM2, LONP1, HOXC10, PRDM2, UFL1, ATL2, BMPR1A, DDX55, RBCK1, MRPS9, RNF216, CDC42EP4, ZNF511, DCAF6, DHX16, AVPR2, TAF4, WDR91, CFL2, TMEM116, TBC1D7, ATF1, WBP11, FECH,
ARHGEF18, SGSM3, PPP1R8, CRADD, SIN3A, STK38L, LOC100524144, RABEP2, APOE, THAP11, ATE1, SDAD1, CNOT11, WBP1L, PPIL2, MDK, GGCX, TDRD3, DCTN5, LRATD2, LOC100739490, SYNDIG1, CABIN1, SMIM26, SECISBP2,
ARMH3, MPLKIP, WDR46, ANKRD28, MTRF1L, UBE2L6, LOC100621389-2, F1SL35_PIG, NFKBIA, SUDS3, UBA3, ASCC1, SLC30A1, LYSMD3, TMEM138, SH3D19, USP21, DNAL4, CHMP4C, LRRC1, KDSR, RFX5, TENT5A, PLEK2, SPINDOC,
TMEM131, KCNE1, DHPS, GRK2, CARMIL1, LOC100738508, SH3BP5L, ULK1, FHIP2B, TBC1D19, LMBR1L, VEZT, KIAA1217, DOLPP1, POLR3GL, RPAP1, TRMT10C, ADO, EIF2AK1, S100A14, HP, TMEM41A, KLHDC8B, MRPL19, ASAP1,
TMEM260, TLK2, IRX3, PAK4, ALCAM, ACOT4, LCP1, SLC19A1, DDX21, CASC3, B9D2, ABHD17B, ABHD6, ALG9, LZTFL1, BBS4, RGP1, AS3MT, CROT, CYBC1, PIK3R2, DGCR8, KIAA0040, POLR3E, TATDN2,
TAF8, DMRT2, TRNP1, UTP14A, BAALC, MRPL36, MED6, CDC42BPA, STX4, GALK1, RAB8B, CTXN1, SNRPA, DYSF, FBH1, NREP, NOSTRIN, MARK1, RINT1, COBLL1, KIF16B, UMPS, TRIM68, SATB2, SRC,
RGPD4, HPS5-2, GALT, ELMO2, KLHL9, PLCB3, MSRB3, SLC2A2, FCHO2, LRRC24, GHSR, PTPN6, MCUB, RASL11A, HIPK1, METAP2, ALG1, PPP6C, SGK3, NELFA, RPS6KB1, CENPV, NEDD4L, CMIP, SPARCL1,
RIOK3, AGAP1, PPM1B, GOLGB1, ZC3HAV1, VPS37C, MAP2K7, I3LH22_PIG, CIPC, BCAR3, BCL3, PISD, ADSL, RNF167, RAB20, PWWP3B, EML3, TBC1D17, CREM, C4A, CPNE3, BRMS1, DCPH1, NT5DC1, PGGT1B,
TNFRSF12A, ARHGEF2, CENPS, ANGEL2, SLA-DOA, GTF3C3, MEAK7, GOSR2, PI4K2B, SLC31A1, C2H11orf98, MTSS1, CNOT2, ALKBH8, SCARB1, USP20, GRWD1, ABL1, TES, ENO3, ASH1L, KREMEN1, SEPTIN6, PLIN2, TBC1D25,
PEX11G, RAB3GAP1

Genes annotated directly: confidence 0, Aarhus (1799):
A0A286ZL89_PIG, A0A287A4T4_PIG, A0A287ANG8_PIG, A0A287ARF8_PIG, A0A287B522_PIG, A0A287BS73_PIG, A0A5G2QHM0_PIG, A0A5G2R996_PIG, A0A5G2R9S5_PIG, A0A5G2RHI4_PIG, AAAS, AASDH, ABCB1, ABCC3, ABCD4, ABCG2A, ABHD18, ABL2, ACACA, ACACB, ACAP3, ACCS, ACKR4, ACP3, ACP4,
ACTR3B, ACTR5, ADAMTS1, ADAMTS16, ADAMTS9, ADAMTSL3, ADAMTSL4, ADARB1, ADCY5, ADGRA2, ADGRL3, ADH1C, ADIG, ADORA2A, ADPRH, ADRA1B, ADRA2A, ADRA2B, AFAP1L1, AFG1L, AFG2A, AFG2B, AGL, AGO1, AGTPBP1,
AHNAK2, AHR, AHSA2, AHSG, AK5, ALDH1A3, ALDOC, ALG11, ALG6, ALG8, ALOX5, ALPK1, ALS2CL, AMDHD1, AMOTL1, AMPD3, ANAPC1, ANAPC10, ANGPT1, ANGPTL4, ANKDD1B, ANKH, ANKRD1, ANKRD13D, ANKRD33B,
ANKRD52, ANO9, ANTXR2, AP4B1, AP4E1, AP4S1, AP5S1, APAF1, APLP1, ARAP3, ARB2A, ARHGAP23, ARHGAP25, ARHGAP28, ARHGAP30, ARHGAP31, ARHGAP39, ARHGAP4, ARHGAP42, ARHGAP6, ARHGAP8, ARHGEF1, ARHGEF15, ARHGEF17, ARHGEF25,
ARHGEF28, ARHGEF33, ARHGEF6, ARHGEF7, ARID3A, ARID5A, ARL15, ARL4A, ARL5B, ARMC5, ARMC6, ARMC7, ASB3, ASF1A, ASIC1, ASPHD2, ASTE1, ASXL2, ATAD2B, ATAT1, ATF7, ATG10, ATG14, ATG16L2, ATG2B,
ATOSB, ATP10D, ATP1B2, ATP2B4, ATP6AP1L, ATP6V1G2, ATP7A, ATP8A1, ATP8B3, ATRIP, ATXN1, ATXN7L1, ATXN7L2, AVL9, AZIN2, B3GALNT1, B3GALT2, B3GALT6, BAG4, BAIAP3, BANP, BAZ2B, BBS7, BCAT1, BCDIN3D,
BCKDHA, BCL2A1, BCL2L12, BCL6B, BCORL1, BDH1, BDKRB2, BDP1, BEND4, BHLHE41, BICD2, BICDL1, BICDL2, BICRAL, BLNK, BLTP3A, BMP4, BMPER, BMPR1B, BOD1L1, BPIFC, BRAF, BRF2, BSPRY, BTAF1,
C11orf80, C13H3orf52, C15H2orf69, C16orf87, C19orf44, C19orf47, C19orf71, C1QTNF2, C1QTNF7, C2, C21orf62, C21orf91, C2CD2, C2orf88, C3H2orf42, C3orf18, C3orf67, C4orf46, C5, C5AR1, C5orf34, C5orf49, C8B, C8G, C9orf135,
C9orf72, C9orf85, CA9, CACNB3, CADPS2, CALCRL, CALR3, CAMK1D, CAMK2D, CAMKMT, CAPN5, CAPRIN2, CARNS1, CASR, CATSPER2, CAVIN2, CBFA2T2, CBLB, CBLC, CBX4, CBX5, CBX8, CC2D2A, CCBE1, CCDC122,
CCDC138, CCDC14, CCDC148, CCDC15, CCDC152, CCDC158, CCDC162P, CCDC181, CCDC191, CCDC57, CCDC61, CCDC62, CCDC66, CCDC89, CCDC9B, CCM2L, CCN3, CCN5, CCNJ, CCP110, CCR5, CD109, CD14, CD2, CD200R1,
CD302, CD3D, CD3E, CD48, CD6, CD69, CD83, CDAN1, CDC14A, CDC20, CDC23, CDC25A, CDC25B, CDC42EP2, CDCA7L, CDH24, CDK14, CDK17, CDK2, CDK20, CDK5RAP2, CDK6, CDK7, CDKL5, CDKN2D,
CDYL2, CELF2, CEMIP2, CENATAC, CEND1, CENPC, CENPI, CENPQ, CEP104, CEP131, CEP162, CEP164, CEP170, CEP19, CEP192, CEP290, CEP295, CEP350, CEP43, CEP44, CEP68, CEP70, CEP76, CEP78, CEP83,
CEP89, CERCAM, CFAP263, CFAP299, CFAP46, CFAP77, CFAP96, CFB, CFP, CGREF1, CH25H, CHAC2, CHAF1A, CHD6, CHD7, CHIC2, CHL1, CHML, CHN1, CHST10, CHST11, CHST12, CHST15, CHST7, CHST9,
CHSY1, CIB3, CILK1, CKMT2, CLCA2, CLCN6, CLEC1A, CLEC2B, CLHC1, CLIC5, CLIP2, CLOCK, CMPK2, CMSS1, CMTR1, CNIH3, CNKSR1, CNKSR2, CNN1, CNRIP1, CNST, COL16A1, COL4A4, COL4A6, COL5A1,
COL5A2, COL6A5, COLEC11, COX18, COX6A2, CPLANE1, CPN1, CPSF4, CPXM1, CRAMP1, CREB1, CRLF3, CROCC, CRTC1, CSGALNACT2, CSKMT, CSNK1G1, CST7, CSTPP1, CTDNEP1, CTHRC1, CTNS, CTPS1, CTSF, CUL7,
CWF19L1, CX3CR1, CYB5R4, CYBB, CYP1A1, CYP2B6B, CYP2R1, CYP2U1, CYP7B1, CYSRT1, CYTIP, DAAM1, DAB1, DARS2, DBF4, DBNDD1, DBR1, DCAF10, DCAF17, DCAF4, DCBLD1, DCHS1, DCLK2, DCP2, DCUN1D2,
DDB2, DDHD1, DDN, DDR2, DDX51, DDX59, DENND1A, DENND1B, DENND2B, DENND3, DENND4A, DENND6A, DEPDC4, DERL3, DGKA, DGKG, DHX34, DHX35, DHX37, DIABLO, DIP2B, DIP2C, DIPK2A, DIPK2B, DIRAS1,
DIS3, DIS3L, DIXDC1, DLC1, DLL4, DMAC1, DMD, DMP1, DMTF1, DNAAF8, DNAI1, DNAJB5, DNAL1, DNASE1, DNMBP, DOCK4, DOCK5, DOK1, DOP1A, DOT1L, DPF3, DPT, DRC2, DRC8, DSE,
DSG2, DSN1, DUS4L, DUSP18, DUSP19, DUSP4, DZIP1L, DZIP3, ECRG4, ECSCR, EEF1E1, EEF2KMT, EFHC1, EFNA2, EFNA5, EGFL8, EHBP1L1, ELAC1, ELF5, ELK4, ELN, ELOVL1, ELP6, EMID1, EMILIN2,
EML5, EMSY, ENAH, ENHO, ENO4, ENPP4, EPB41L4B, EPB41L5, EPHA2, EPHA4, EPHA7, EPHX3, EPM2AIP1, ERAP2, ERBB3, ERCC4, ERCC6, ERCC6L2, EREG, ERICH5, ERMARD, ERO1B, ESCO1, ESM1, ESRP1,
ESRRB, ETAA1, ETV6, EXD1, EXD3, EXOC6B, EXOSC3, EXOSC5, EXPH5, EXTL2, F1RKN1_PIG, F1RM58_PIG, F1RMA5_PIG, F1S0K0_PIG, F1S983_PIG, F1SCQ0_PIG, F2RL1, F2RL2, F3, FA2H, FADS1, FAM110A, FAM110B, FAM114A1, FAM117B,
FAM133A, FAM135A, FAM13C, FAM168A, FAM174B, FAM185A, FAM193B, FAM216A, FAM217B, FAM234B, FAM43A, FANCA, FANCE, FAP, FBN1, FBXL18, FBXL19, FBXL20, FBXL7, FBXL8, FBXO15, FBXO24, FBXO30, FBXO32, FBXO36,
FBXO4, FBXW8, FCER1A, FCHSD1, FDXACB1, FER, FERMT3, FES, FGA, FGD3, FGF1, FGF9, FGL1, FHIP2A, FHOD1, FILIP1, FIZ1, FJX1, FKBP10, FKBP1B, FKBPL, FKRP, FLI1, FLRT1, FLRT3,
FLT4, FLVCR2, FLYWCH1, FLYWCH2, FNDC1, FNDC4, FOCAD, FOS, FOSL1, FOXN3, FOXP1, FRK, FSCN2, FUT8, FUZ, G2E3, GABBR1, GABPB1, GABPB2, GAL3ST1, GAL3ST3, GALNT3, GANC, GARIN5A, GARNL3,
GAS7, GATA6, GATAD2B, GCA, GCHFR, GCK, GCM1, GCNT1, GCNT4, GDF11, GEM, GFAP, GFI1B, GGT7, GHDC, GIMAP6, GIN1, GINS2, GINS3, GJA9, GJC1, GK5, GLCCI1, GLIPR2, GLIS3,
GLMN, GNAT2, GNAZ, GNB1L, GOLGA1, GPATCH1, GPATCH11, GPATCH2, GPATCH4, GPCPD1, GPD2, GPR132, GPR155, GPR183, GPR34, GPRASP3, GPSM3, GRAMD1C, GRHL2, GRK4, GRK5, GSDME, GSE1, GTF2IRD1, GTF3A,
GTF3C4, GTPBP4, GUCA2B, GUCY1A1, GUCY1B1, GULP1, H1-0, H2BE1, HACE1, HAUS3, HAUS5, HAUS8, HBEGF, HCAR1, HCFC2, HCLS1, HDAC1, HDAC11, HDAC8, HDAC9, HECTD4, HELQ, HELZ, HEPH, HERC4,
HES4, HES6, HGH1, HHAT, HIC1, HIP1, HIPK4, HIVEP1, HK3, HLX, HMBOX1, HOMER3, HOXA1, HOXA11, HOXA3, HOXA4, HOXB9, HPSE, HPX, HRH2, HSD11B1L, HSD17B1, HSD17B7, HSD3B7, HSPA12B,
HSPB8, HSPBAP1, HYAL1, HYCC1, I3L6E6_PIG, I3L9K8_PIG, I3L9Z6_PIG, I3LAX9_PIG, I3LDA9_PIG, I3LKY7_PIG, ICAM1, ICAM3, ID4, IFFO1, IFFO2, IFI44, IFIT1, IFIT2, IFT56, IGFALS, IGFBPL1, IGSF10, IL10RA, IL18, IL1RAP,
IL21R, IL2RB, IL2RG, IL34, IL6R, IL7, ILDR1, ILDR2, ILKAP, IMPDH1, INCENP, ING3, INKA2, INPP1, INPP5F, INSRR, INTS2, INTS6L, INTS8, IPO13, IPPK, IQCB1, IQCC, IQSEC2, IRAK2,
IRAK3, IREB2, IRF5, IRS1, ISM1, ITGA5, ITGA9, ITGB2, ITGB4, ITGB6, ITIH5, ITPKC, ITPR3, ITPRIP, JAM2, JAM3, JAML, JARID2, JMY, K7GSB8_PIG, KAT6B, KAZN, KBTBD3, KBTBD7, KCNJ8,
KCNK1, KCTD11, KCTD13, KCTD17, KCTD18, KDELR3, KDM3A, KIAA0319, KIAA0586, KIAA0754, KIAA1328, KIAA1958, KIF1A, KIF1B, KIF3A, KIRREL1, KLF4, KLF7, KLHL15, KLHL25, KLHL28, KLHL42, KLHL5, KLHL8, KLK15,
KLRK1, KMT2A, KMT2B, KRR1, KRT10, KSR1, KYNU, L3MBTL3, LAMA2, LAMA4, LARP6, LAYN, LBP, LCORL, LEMD3, LIAT1, LIG1, LIG4, LIMK1, LIN9, LINGO1, LIX1L, LMBR1, LMO7, LMTK3,
LNPEP, LOC100152428, LOC100153205, LOC100510917, LOC100514282, LOC100515049, LOC100515824, LOC100516039, LOC100516085, LOC100517129, LOC100517161, LOC100520248, LOC100520491, LOC100520903, LOC100521069, LOC100522040, LOC100522080, LOC100522887, LOC100620521, LOC100623035, LOC100623255, LOC100624094, LOC100624152, LOC100624329, LOC100625564,
LOC100626247, LOC100627093, LOC100627762, LOC100737676, LOC100738134, LOC100738909, LOC102160313, LOC102161654, LOC102167001, LOC102167351, LOC106504195, LOC106506400, LOC110255283, LOC110255360, LOC110256581, LOC110258620, LOC641352, LONRF1, LOX, LOXL1, LOXL4, LPP, LPXN, LRCH2, LRCH3,
LRIF1, LRIG2, LRIG3, LRP2BP, LRR1, LRRC27, LRRC32, LRRC39, LRRC3B, LRRC40, LRRC46, LRRC4C, LRRC56, LRRC66, LRRC73, LRRC75B, LRRC8D, LRRK1, LSM11, LTC4S, LURAP1, LYL1, LYN, LYPD4, LYSMD1,
LYST, MAD1L1, MADD, MAFF, MAGI3, MALT1, MAMDC4, MAML1, MAML2, MAMLD1, MAN1A1, MANBA, MAP1S, MAP2K6, MAP3K13, MAP3K14, MAP3K2, MAP3K20, MAP3K6, MAP4K1, MAP9, MAPK10, MASP2, MBD5, MBLAC2,
MBNL3, MCC, MCM2, MCM4, MCM8, MDM4, MDN1, ME1, MED13L, MED26, MEF2C, MEGF10, MEIG1, MESP1, MESP2, METTL13, METTL15, METTL16, METTL23, METTL24, METTL25, METTL2A, METTL8, MFAP2, MFNG,
MFSD8, MIDEAS, MIIP, MINDY4, MIS18BP1, MITD1, MITF, MKRN2OS, MKS1, MLH1, MLH3, MLKL, MLXIP, MMAB, MMD, MMP11, MMP23, MMRN2, MN1, MNAT1, MNDA, MOB1B, MOK, MORC3, MPHOSPH9,
MPP2, MPPE1, MRC1, MRE11, MRM3, MRPL51, MS4A2, MSH2, MSH3, MSR1, MTHFD2, MTHFSD, MTMR11, MTMR14, MTSS2, MTX3, MUS81, MX1, MX2, MXD1, MYC, MYCBP2, MYH14, MYH7B, MYH8,
MYL1, MYOF, MYOZ2, MYRF, MYRIP, MYSM1, MYZAP, N4BP2, NAA35, NAALADL2, NALF2, NBEAL1, NBEAL2, NCAPD2, NCAPD3, NCF4, NCKAP1L, NCKAP5L, NCKIPSD, NCMAP, NDC1, NDUFAF6, NEDD1, NEDD9, NEK3,
NEK8, NES, NEURL2, NEXN, NFAT5, NFATC1, NFATC2IP, NFXL1, NHLRC2, NIF3L1, NIN, NKRF, NLN, NME4, NME5, NME7, NMNAT2, NNAT, NOC4L, NOL11, NOL12, NOL6, NOS1AP, NOS3, NOXA1,
NPC1, NPHS1, NPTX1, NR0B2, NR1I3, NR2C1, NR2C2, NRARP, NRDE2, NRK, NRM, NRSN2, NSL1, NSMAF, NSUN3, NT5C1A, NT5DC3, NT5M, NTF3, NTRK2, NUFIP1, NUP160, NUP37, NUP42, NXPE3,
OAS1, ODF2L, OIP5, OLFM1, OLFML2A, OPHN1, OPLAH, ORAI1, ORC2, OSBPL11, OSBPL6, OSBPL7, OTC, OTUD4, P3H3, P3H4, PACRGL, PALB2, PAPOLG, PAPPA2, PARD6G, PARP12, PARP9, PAXIP1, PBK,
PCBP4, PCDH12, PCGF1, PCNX1, PCSK6, PCTPA, PDCD2L, PDE1C, PDE7A, PDE7B, PDE8B, PDGFD, PDGFRL, PDK4, PDZRN3, PEX12, PGAP1, PGBD1, PGBD5, PGGHG, PHC1, PHC3, PHF21A, PHF23, PHF8,
PHIP, PHLDB3, PHLPP1, PI16, PIBF1, PIGN, PIGR, PIGS, PIK3AP1, PIP5K1B, PITX2, PKD1, PKN3, PLA2G12B, PLA2G4A, PLAC8, PLAGL1, PLAU, PLAUR, PLBD1, PLCD3, PLCG2, PLD4, PLEC, PLEK,
PLEKHA3, PLEKHH3, PLEKHO2, PLK4, PLP1, PLPPR1, PLSCR3, PLXNA2, PLXNA3, PMS2, PNCK, POGLUT2, POGLUT3, POLA1, POLA2, POLD1, POLH, POLI, POLM, POLR3A, POLR3B, POLR3G, POM121C, POMC, PON3,
POT1, POU2AF3, PPEF1, PPIL4, PPIL6, PPIP5K1, PPL, PPP1R36, PPP1R3B, PPP2R2C, PPRC1, PPT1, PPWD1, PRICKLE3, PRIM1, PRKAB2, PRKAR1B, PRKCH, PRKCQ, PRKD1, PRKDC, PRLR, PROB1, PROM1, PROM2,
PRPF40B, PRR35, PRRG1, PRRG4, PRRT1, PRSS12, PRSS35, PRTFDC1, PRX, PSTK, PSTPIP1, PTCH1, PTGER1, PTGFR, PTGFRN, PTGS1, PTN, PTPN4, PTPRS, PURG, PUS10, PUS7L, PUSL1, PVALB, PYCARD,
PYROXD1, QTRT1, QTRT2, RAB27A, RAB30, RAB31, RAB36, RAB3A, RAB3D, RABGAP1L, RAD52, RAD54L2, RALGDS, RAPGEF4, RAPGEF5, RAPGEF6, RAPH1, RARG, RASAL2, RASD1, RASGRP1, RASGRP3, RASIP1, RASL11B, RASSF10,
RASSF2, RASSF5, RASSF6, RBAK, RBL1, RBM15, RBM41, RBM45, RBM48, RBMS2, RBP1, RBP4, RC3H1, RC3H2, RCOR2, RCSD1, RECK, RECQL, REEP4, REL, RELL1, RERE, RERGL, RESF1, REST,
REV1, RFTN2, RFWD3, RFX7, RGMB, RGS12, RGS3, RHBDL2, RHNO1, RHOJ, RHOT1, RHOU, RIC1, RIC8B, RIF1, RIGI, RIMKLA, RIMS2, RIOK1, RIPOR3, RIPPLY1, RLF, RMND5B, RND1, RNF115,
RNF138, RNF144A, RNF144B, RNF150, RNF212B, RNF220, RNF224, RNF32, RNFT2, ROBO2, ROBO4, RORA, RPAP2, RPGR, RPS6KA5, RRP1B, RRP8, RTN4RL1, RUBCN, RUBCNL, RUNX1T1, RUSC1, RWDD2A, S100A16, S100A5,
S100PBP, SAAL1, SALL2, SAMD4A, SAMD8, SARS2, SASH3, SAXO2, SCAPER, SCARA3, SCARA5, SCARF1, SCLT1, SCML1, SCYL3, SDC3, SDCBP2, SDHAF3, SDK1, SDS, SEC22A, SEMA3F, SEMA6A, SENP5, SENP7,
SEPTIN1, SEPTIN5, SERGEF, SERPINE2, SERPINI1, SERTAD2, SESN3, SETD1B, SETDB1, SETDB2, SETX, SFMBT1, SFRP5, SFTPC, SFXN3, SGCE, SGTB, SH2B3, SH2D3C, SHANK2, SHE, SHF, SHFL, SHISA2, SHLD2
